Organism: Mus musculus
Source: Gene Ontology annotations
Aspect: biological process
Evidence codes: ISO sequence orthology

Genes annotated directly (1):
- Mkx (mohawk homeobox): involved in, ISO

GO term: intratendonous ossification
Ossification wherein bone tissue forms within tendonous tissue.
Identifier: GO:0036077
Parent terms: is a ossification
